MCM8
Homo sapiens, Harmonizome dataset Pathway Commons Protein-Protein Interactions

minichromosome maintenance complex component 8. The protein encoded by this gene is one of the highly conserved mini-chromosome maintenance proteins (MCM) that are essential for the initiation of eukaryotic genome replication. The hexameric protein complex formed by the mini-chromosome maintenance proteins is a key component of the pre-replication complex and may be involved in the formation of replication forks and in the recruitment of other DNA replication related proteins. This protein contains the central domain that is conserved among the mini-chromosome maintenance proteins. The encoded protein may interact with other mini-chromosome maintenance proteins and play a role in DNA replication. This gene may be associated with length of reproductive lifespan and menopause. Alternatively spliced transcript variants encoding distinct isoforms have been described. [provided by RefSeq, Jul 2013] (NCBI Entrez Gene Database, 84515)

Link: http://www.ncbi.nlm.nih.gov/gene/84515
Set type: interacting protein
Association: protein-protein associations from low-throughput or high-throughput protein-protein interaction data
Measurement: association by data aggregation

Genes (29):
- ATR (ATR checkpoint kinase)
- ATRIP (ATR interacting protein)
- CCNA1 (cyclin A1)
- CCNA2 (cyclin A2)
- CDC6 (cell division cycle 6)
- CDK2 (cyclin dependent kinase 2)
- CDKN1A (cyclin dependent kinase inhibitor 1A)
- CDKN1B (cyclin dependent kinase inhibitor 1B)
- FKBP5 (FKBP prolyl isomerase 5)
- FZR1 (fizzy and cell division cycle 20 related 1)
- HNF4A (hepatocyte nuclear factor 4 alpha)
- KEAP1 (kelch like ECH associated protein 1)
- MCM2 (minichromosome maintenance complex component 2)
- MCM3 (minichromosome maintenance complex component 3)
- MCM4 (minichromosome maintenance complex component 4)
- MCM5 (minichromosome maintenance complex component 5)
- MCM6 (minichromosome maintenance complex component 6)
- MCM7 (minichromosome maintenance complex component 7)
- MCM9 (minichromosome maintenance 9 homologous recombination repair factor)
- MCMBP (minichromosome maintenance complex binding protein)
- ORC1 (origin recognition complex subunit 1)
- ORC2 (origin recognition complex subunit 2)
- POLA1 (DNA polymerase alpha 1, catalytic subunit)
- POLA2 (DNA polymerase alpha 2, accessory subunit)
- POLE (DNA polymerase epsilon, catalytic subunit)
- POLE2 (DNA polymerase epsilon 2, accessory subunit)
- PRIM1 (DNA primase subunit 1)
- PRIM2 (DNA primase subunit 2)
- RB1 (RB transcriptional corepressor 1)
